Organism: Homo sapiens
Source: Harmonizome dataset Pathway Commons Protein-Protein Interactions
Set type: interacting protein
Association: protein-protein associations from low-throughput or high-throughput protein-protein interaction data
Measurement: association by data aggregation

Genes (8):
RANBP9, SYNE4, AIP, UBC, HSPD1, BNIP3L, TLR2, SOCS1

Set: CLEC7A
C-type lectin domain family 7, member A. This gene encodes a member of the C-type lectin/C-type lectin-like domain (CTL/CTLD) superfamily. The encoded glycoprotein is a small type II membrane receptor with an extracellular C-type lectin-like domain fold and a cytoplasmic domain with an immunoreceptor tyrosine-based activation motif. It functions as a pattern-recognition receptor that recognizes a variety of beta-1,3-linked and beta-1,6-linked glucans from fungi and plants, and in this way plays a role in innate immune response. Alternate transcriptional splice variants, encoding different isoforms, have been characterized. This gene is closely linked to other CTL/CTLD superfamily members on chromosome 12p13 in the natural killer gene complex region. [provided by RefSeq, Jul 2008] (NCBI Entrez Gene Database, 64581)
Link: http://www.ncbi.nlm.nih.gov/gene/64581
